PMC5495034-supp Mcs.A001677 Supplemental Tables 1 3-5.docx-2-Up-regulated In Patient S Tumor
Homo sapiens, Enrichr library Rummagene signatures

Study: PMC5495034
Set type: gene sets mined from supplementary tables of open-access papers
Resource: https://rummagene.com/

Labelled up (12):
BIRC5 CCNE1 FXYD3 HOXB13 KLK6 PTTG1 PTTG2 PTTG3P RAD51 TOP2A TYMS UHRF1
